autosomal recessive hereditary chronic pancreatitis
Homo sapiens, GenCC gene-disease validity submissions

Identifier: MONDO:0979356

Genes (1):
- SPINK1 (serine peptidase inhibitor Kazal type 1): supportive (autosomal recessive, Orphanet) PMID:17274009
